Organism: Rattus norvegicus
Source: Gene Ontology annotations
Aspect: biological process
Evidence codes: IEA electronic annotation; ISO sequence orthology

Genes annotated directly (4):
- Cda (cytidine deaminase): involved in, IEA; ISO
- Upb1 (beta-ureidopropionase 1): involved in, IEA; ISO
- Upp1 (uridine phosphorylase 1): involved in, IEA; ISO
- Upp2 (uridine phosphorylase 2): acts upstream of or within, ISO | involved in, IEA; ISO

Genes annotated directly: involved in, ISO (4):
- Dpys (dihydropyrimidinase)
- Nt5c (5', 3'-nucleotidase, cytosolic)
- Nt5c3a (5'-nucleotidase, cytosolic IIIA)
- Dpyd (dihydropyrimidine dehydrogenase)

GO term: dCMP catabolic process
The chemical reactions and pathways resulting in the breakdown of dCMP, deoxycytidine monophosphate.
Identifier: GO:0006249
Synonyms: dCMP breakdown; dCMP catabolism; dCMP degradation
Parent terms: is a pyrimidine deoxyribonucleoside monophosphate catabolic process; is a pyrimidine deoxyribonucleotide catabolic process; is a dCMP metabolic process
